SK-MEL-24
Homo sapiens, Harmonizome dataset COSMIC Cell Line Gene Mutation Profiles

disease: malignant melanoma (Cell Line Ontology, CLO_0009042)

Set type: cell line
Association: gene-cell line associations by mutation of gene in cell line
Measurement: gene mutation by data aggregation

Genes (648):
SHPRH, IRAG1, DNAJB8, DNAH6, LRP8, AUTS2, DLG4, SORCS2, ADAMTSL2, CHEK1, PCDHA6, HLTF, SPANXN2, LONRF3, NUP205, PRAMEF4, KIF16B, FAT4, SCN3A, RYR3, DDX54, LMLN, OSBPL3, KIR3DL3, PEX19,
DOCK4, PTPRJ, DPH1, ZNF480, GBP5, TENM2, SPEF2, ANAPC1, PWP2, TANC2, DCC, TRPC4, HSD11B1, NELL2, TRIM55, PDILT, MCM5, NOM1, SPATA19, DGKD, KREMEN1, VCPIP1, CASP8AP2, CNKSR2, NDNF,
AIFM3, HNRNPCL1, PCDH18, SLC10A2, PPM1F, IPO8, PRG3, ADCK2, KMT2D, OR13D1, NLRC3, MGAT5, SLC25A12, ATP13A5, SIGLEC8, CBFA2T2, PPP1CB, PIEZO1, NFKBIA, AIG1, PHC2, TMPRSS9, SPATA31D4, AP1M2, ILDR1,
TRIM33, GBA1, RBMXL2, RAD1, ATG9B, ARG1, KCND3, ATRIP, GARIN3, FAM13A, ULK4, WDR97, GRM4, ADGRG7, OBSCN, CLIP2, ZSCAN31, TMEM42, CNBD1, FNDC1, SPR, MYH15, GIMAP6, PTRHD1, KLF11,
TNFRSF19, SWAP70, CNOT6, TAFA2, APOL5, COL4A3, SLC39A14, SLC12A4, LIPE, MYH6, FLT1, GOLGA8H, DPAGT1, TMTC1, PEX3, MLC1, KRTAP10-11, TP63, CAPN6, PRG4, CLIC5, OXCT2, GALNT4, ZFP82, RIMS2,
TAT, SLC9A8, KRT14, GLI4, ZNF26, ZNF816, KY, ITGA11, PLSCR2, POLR1H, CTNNBL1, DNMT1, PLEK2, SNTN, AXDND1, OR51B2, MOGAT3, PIK3C2A, WDR59, PRDM16, ZNF292, SLC12A1, INPP5B, CLEC17A, FCGBP,
PLCG2, CMAHP, LOXHD1, PUM1, MAGEA5P, FAM171A1, MYOCD, KCNK13, PCDHB1, COL4A5, PCDHG@, USP43, MUC5B, RNPS1, KRT27, SLC35H1, TBL1Y, GRXCR2, OR2T33, GJA9, RNF166, DOCK1, FBXL19, MCPH1, IGSF9B,
SRGAP1, TRPV4, TMEM63A, NR0B2, GPR157, NFRKB, AKAP8, SNX9, KIF21B, WNK2, ZSCAN5A, ZFP69, CLYBL, ZNF839, USP47, MYO9B, PRKN, PRKAR1B, TBC1D19, FGA, ITPR1, RUFY4, CACNA1F, DYSF, DROSHA,
CYTH1, MUC16, KLK15, DLGAP2, DNAH9, KRT81, LGALS3, EBF2, SERPINI2, IPO11, MROH2B, CPXM2, PDF, PEA15, MIPEP, SRSF7, VWA5B1, EFL1, EYA4, ALDH2, ZNF257, CYP20A1, CSMD1, GON4L, SLC9C1,
TECTA, OR2A14, DNAJC16, CLPX, UBAC1, ADAM2, PALLD, DRD3, CAMSAP2, E4F1, ADGRL3, DSG2, MCF2L2, DACT2, SLC4A5, ATP2A1, ID2, TOR1AIP1, ARID3C, UQCRC2, ZNF443, PCNX2, TAAR8, TTLL11, PTH2R,
HADH, KDM6B, SAMD9, NDE1, PLA2G4A, ZNF66, VCAM1, TRAPPC12, SPTLC3, ADCY4, RP1, ARMC2, CNTN6, BDP1, CNGA4, NCAPD2, DVL3, GUCY1A1, PTTG2, SLC25A41, TKTL1, BRDT, CNTN4, KLHDC8B, GLCE,
ACO1, CD14, PRKCI, MUC4, LOC81691, WDR81, CATSPER2, HYCC1, P2RY12, STEAP3, OR9K2, HERC2, CFAP251, IL12A, REN, SYNJ1, TTN, BDKRB1, XK, MCTP2, AFAP1, COL8A2, PI4K2A, ASCC2, PGLS,
SPATA31D1, THOC5, SRCAP, HOGA1, DUSP16, ZFP28, DNAH7, ADGRL2, PKD1L2, ZNF253, ITSN2, BSN, CDH20, WNT6, USP8, TTBK1, NRXN1, TBX15, ITGAL, SLC8A3, OR8B12, ZSCAN2, ZNF71, KRTAP9-2, CHRDL2,
TNFRSF18, ZNF514, KHDRBS1, LRP1B, OR52N5, PAAF1, EPHB2, REV1, TPTE, CXXC1, IZUMO3, GTF3C4, KIAA0408, FAM20A, LUZP2, VWA2, CPNE8, CLCNKB, KCNH5, SERPINB2, PRSS1, KANK1, INTS14, SRP68, DYNC1I1,
SERPINA11, PSME3, OR2T8, PHLPP2, SCML4, PRB2, MUC3B, ZNF777, CTSL, NKAPL, SERTAD4, CAMTA1, CCDC50, LIG1, NSUN7, DCAF15, ADAMTS12, OR2V2, VWF, WWC1, POM121, IFNB1, FLT4, UNC80, TMF1,
ZPR1, CAMK1, OR6C2, NCOR1, PPIG, RASSF8, ACAN, EVX2, GLIPR1L1, PEG3, WNT9A, ATP5PF, KLHL36, ERGIC1, LCTL, MIA2, U2AF2, CLRN1, NOL11, PCDHA3, SPHKAP, AP3B1, MAT1A, ELF4, KIF19,
ANK3, RNF133, AMBN, AARS1, DRC3, DNM3, SPEG, ACSM2A, KRT38, PKD1L1, CEP295, TAF1, HDC, L3MBTL2, ZNF808, CPAMD8, CFAP46, LAD1, TMEM132B, TTC22, SPAM1, NIPBL, EEF1A1, SPTBN1, FPGT,
UNC13A, CARS1, ZNF99, CHML, ADAD2, RASGRP3, TRPM5, ARHGEF25, POLR3G, FLG2, COL2A1, MEIS3, HTR1A, AVIL, ZNF536, CSMD2, ARMC9, MT1E, ZZEF1, KIAA1671, HEPH, ZNF276, ERCC6, PSAP, APEH,
CLEC4C, ESR2, CANT1, LHFPL5, MAP3K11, APOH, PIGP, ATM, RAB3IP, AKAP3, RELN, OR10X1, QRFP, NPAS4, MAP3K5, ZIM2, SON, ADCK1, SERPINB4, ZNF267, EPB41L4A, ZNF665, HBG2, SPAG6, ANKRD36C,
HBS1L, RPTN, BRAT1, PRLR, DBNDD2, CLIP1, FLVCR2, PATJ, ATP10D, SGSM3, NOD2, HR, MUC5AC, PRTG, MERTK, CADPS, SRSF3, GALNT16, KRT25, MMP21, PRRC1, WDR87, OTOF, KIAA1549, ADGRG5,
MMP11, TRPM1, OR7D2, RIMBP2, ARHGAP25, OR2Y1, TTK, MANBA, CEP72, UBR4, ACACB, ZCCHC4, CTSO, CLEC10A, ARID1B, C1S, FAM90A20, GPNMB, LILRA1, NDST3, CYP2C9, ZNF676, MXRA5, USP29, CASR,
CYP4F2, EIF4G1, DACH1, DTNA, MCM9, SPATA24, ZNF350, KRTAP9-9, SOX6, OR5F1, GAP43, JAK3, CD1D, PTPN2, TKTL2, APLP1, EYA2, CD163, COL19A1, CCDC144CP, DNAJC7, DLGAP3, USP21, OR6N2, ASIC2,
GPT, OR2A5, PHLDB1, SNTG1, RGPD4, LIFR, PRKDC, PPP2R2B, NBEA, MYH9, GRB10, TFAP2A, GJB2, LTBP1, FTSJ3, HSPG2, CLCA4, CFH, MAP3K9, CDHR2, CSMD3, KRTAP5-7, ADAM23, GNRH2, ENPP1,
ACSM1, TRPM2, STK38, KRT78, ITGAE, EXPH5, EXOG, AKAP12, ZNF25, NSUN2, SESN2, CRISP3, GFRA2, BRAF, BTAF1, PSME4, PCOLCE, PCDHA4, MAP3K6, AKAP1, CNTNAP5, NEB, SOHLH1, CCDC40, MEGF10,
WDR91, LTBP4, KRI1, SLC6A15, DIP2A, SDK2, AKAP13, RUBCN, YY1, PCDHB4, HHIPL2, SASH1, NAMPTP1, ST6GALNAC3, RPGRIP1, SPAG17, UIMC1, PCDHGB6, DUOX2, PTPRA, SLC4A10, DGKB, LRRC14, FMNL3, DYM,
OR10G6, ERAS, KCNN4, PLA2G2A, MSTO1, RPL5, NWD1, DCAF4L1, FMO1, NPY1R, MB21D2, DST, PCDHGA2, ABCC6, ZNF486, KLHDC8A, RNF213, TLK1, RANBP17, KCNMA1, MAST4, PARP1, MUC3A
